PCDHGA7 (Homo sapiens): relations recorded in curated interaction databases

PCDHGA7 interacts with ATF2 (BIND) [PMID 15546613]; ATF6 (BioGRID) [PMID 33961781]; ATP12A (BioGRID) [PMID 33961781]; ATP2B2 (BioGRID) [PMID 33961781]; BPNT2 (BioGRID) [PMID 33961781]; CDC6 (BIND) [PMID 16109380]; CSNK2A1 (BIND) [PMID 15893730]; CSNK2B (BIND) [PMID 15893730]; CTDP1 (BIND) [PMID 15893730]; DCHS1 (BioGRID) [PMID 33961781]; DPP6 (BioGRID) [PMID 33961781]; DR1 (BIND) [PMID 15893730]; DRAP1 (BIND) [PMID 15893730]; E2F1 (BIND) [PMID 15706352]; E2F2 (BIND) [PMID 15706352]; E2F3 (BIND) [PMID 15706352]; E2F4 (BIND) [PMID 11799067, 15525513, 15706352, 15782160]; EPHB4 (BioGRID) [PMID 33961781]; ERCC3 (BIND) [PMID 15893730]; FOXM1 (BIND) [PMID 15654331]; GAPDHS (BioGRID) [PMID 33961781]; GTF2F1 (BIND) [PMID 15893730]; JUN (BIND) [PMID 15546613]; KDM5A (BIND) [PMID 15949438]; LTBP1 (BioGRID) [PMID 33961781].
PCDHGA7 interacts with MCM5 (BIND) [PMID 16109380]; MED23 (BIND) [PMID 15893730]; MYC (BIND/BioGRID) [PMID 15944709, 35013218]; ORC1 (BIND) [PMID 16109380]; ORC2 (BIND) [PMID 16109380]; ORC4 (BIND) [PMID 16109380]; PCDHGA10 (BioGRID) [PMID 33961781]; PCDHGA12 (BioGRID) [PMID 33961781]; PCDHGA4 (BioGRID) [PMID 33961781]; PCDHGA5 (IntAct/BioGRID) [PMID 28514442, 33961781]; PCDHGA6 (BioGRID) [PMID 33961781]; PCDHGB1 (IntAct/BioGRID) [PMID 28514442, 33961781]; PKP2 (BioGRID) [PMID 33961781]; POLR2A (BIND) [PMID 15899964]; POLR2D (BIND) [PMID 15893730]; PTPRS (BioGRID) [PMID 33961781]; RB1 (BIND) [PMID 15949438]; RBL2 (BIND) [PMID 15525513, 15949438]; RHOBTB1 (BIND) [PMID 15949438]; RPL23 (BioGRID) [PMID 33961781]; RYK (BioGRID) [PMID 33961781]; SDCBP (BioGRID) [PMID 33961781]; SLITRK3 (BioGRID) [PMID 33961781]; STAT5A (BIND) [PMID 15735688]; SUB1 (BIND) [PMID 15893730].
PCDHGA7 interacts with TAF1 (BIND) [PMID 15899964]; TBP (BIND) [PMID 15893730]; TMEM132A (BioGRID) [PMID 33961781].